Gene set: negative regulation of JNK cascade (GO:0046329)
Species: Drosophila melanogaster
Database: FlyEnrichr library GO Biological Process 2018
Set type: genes annotated to a Gene Ontology biological process

Genes (25):
- alph (alphabet)
- bsk (basket)
- cpa (capping protein alpha)
- cpb (capping protein beta)
- ebi (ebi)
- flw (flapwing)
- ics (icarus)
- JMJD6 (Jumonji domain containing 6)
- MKP-4 (MAPK Phosphatase 4)
- Mnn1 (Menin 1)
- N (Notch)
- park (parkin)
- peb (pebbled)
- PGRP-LF (Peptidoglycan recognition protein LF)
- PpV (Protein phosphatase V)
- Ptp61F (Protein tyrosine phosphatase 61F)
- puc (puckered)
- Rala (Ras-like protein A)
- raw (raw)
- Sac1 (Sac1 phosphatase)
- sgg (shaggy)
- SkpA (SKP1-related A)
- stck (steamer duck)
- Urm1 (Ubiquitin-related modifier 1)
- Usp5 (Ubiquitin specific protease 5)
